# normal protein localization to linear element

Organism: Schizosaccharomyces pombe
Source: PomBase single-locus phenotype annotations

A cell phenotype in which the localization of a protein to linear elements is normal (i.e. indistinguishable from wild type).

Genes whose perturbation gives this phenotype (4):
- mek1 (meiosis-specific serine/threonine protein kinase): mek1delta (deletion, microscopy) PMID:15226405
- rec10 (meiotic recombination protein Rec10): rec10-109 (amino_acid_mutation, Not assayed or wild type, microscopy) PMID:15226405
- rec12 (DNA topoisomerase type II (DSB-forming) Rec12/Spo11): rec12-152 (unknown, Not assayed or wild type, microscopy) PMID:15226405
- rec8 (meiotic cohesin complex kleisin subunit Rec8): rec8delta (deletion, microscopy) PMID:15226405

Identifier: FYPO:0005135
Synonyms: normal protein localisation to linear element
Parent terms: is a normal protein localization during meiosis
